# castration-resistant prostate carcinoma

Organism: Danio rerio
Source: Alliance of Genome Resources disease annotations
Evidence codes: IEA electronic annotation

A prostate carcinoma that is characterized by continued growth and spread despite the surgical removal of the testes or medical intervention to block androgen production.

Associated genes (6):
- ccne2 (cyclin E2): implicated via orthology, IEA based on CCNE2 (Hsa)
- chd1 (chromodomain helicase DNA binding protein 1): implicated via orthology, IEA based on CHD1 (Hsa)
- nuf2 (UF2 component of NDC80 kinetochore complex): implicated via orthology, IEA based on NUF2 (Hsa)
- stat5a (signal transducer and activator of transcription 5a): marker via orthology, IEA based on STAT5A (Hsa)
- stat5b (signal transducer and activator of transcription 5b): marker via orthology, IEA based on STAT5A (Hsa)
- zgc:56622 (zgc:56622): marker via orthology, IEA based on AKR1C3 (Hsa)

Identifier: DOID:0080909
Synonyms: Androgen Independent Prostatic Cancer; androgen-independent prostatic cancers; Androgen-Independent Prostatic Neoplasm; Androgen Independent Prostatic Neoplasms; Androgen Insensitive Prostatic Cancer; Androgen-Insensitive Prostatic Cancers
Parent terms: is a prostate carcinoma
